Organism: Homo sapiens
Source: Harmonizome dataset GO Biological Process Annotations 2025
Set type: biological process
Association: gene-biological process associations from curated gene annotations
Measurement: association by literature curation

Genes (4):
- DHX36 (DEAH-box helicase 36)
- NKX2-5 (NK2 homeobox 5)
- TBX5 (T-box transcription factor 5)
- TGFB2 (transforming growth factor beta 2)

Gene set: regulation of cardioblast differentiation
Any process that modulates the frequency, rate or extent of cardioblast differentiation, the process in which a relatively unspecialized mesodermal cell acquires the specialized structural and/or functional features of a cardioblast. A cardioblast is a cardiac precursor cell. It is a cell that has been committed to a cardiac fate, but will undergo more cell division rather than terminally differentiating. (Gene Ontology, GO_0051890)
Link: http://amigo.geneontology.org/amigo/term/GO:0051890
